GO term: neural precursor cell proliferation
Species: Drosophila melanogaster
Database: Gene Ontology annotations
Description: The multiplication or reproduction of neural precursor cells, resulting in the expansion of a cell population. A neural precursor cell is either a nervous system stem cell or a nervous system progenitor cell.
Identifier: GO:0061351
Parent terms: is a cell population proliferation
Child terms with annotated genes: neuroblast proliferation (58)
Aspect: biological process
Evidence codes: IMP mutant phenotype

Genes annotated directly (2):
- l(2)k09022 (lethal (2) k09022): involved in, IMP PMID:38225354
- brat (brain tumor): involved in, IMP PMID:38225354

Further genes annotated to more specific terms (57):
- l(3)mbt (lethal (3) malignant brain tumor)
- Cdc42 (Cell division cycle 42)
- ric8a (ric8a)
- Lkb1 (Lkb1 kinase)
- wcd (wicked)
- insc (inscuteable)
- p53 (p53)
- Ankle2 (Ankle2)
- Zif (Zinc-finger protein)
- enok (enoki mushroom)
- Arl2 (ADP ribosylation factor-like 2)
- mud (mushroom body defect)
- mgr (merry-go-round)
- flfl (falafel)
- Rho1 (Rho1)
- tll (tailless)
- jar (jaguar)
- Cep135 (Centrosomal protein 135kDa)
- Sgt1 (suppressor-of-G2-allele-of-skp1)
- msps (mini spindles)
- tws (twins)
- loco (locomotion defects)
- Apc2 (Adenomatous polyposis coli 2)
- wake (wide awake)
- numb (numb)
- baz (bazooka)
- N (Notch)
- l(2)gl (lethal (2) giant larvae)
- par-6 (par-6)
- CG12605 (uncharacterized protein)
- ana2 (anastral spindle 2)
- sna (snail)
- CycA (Cyclin A)
- Galphai (G protein alpha subunit i)
- mira (miranda)
- Tbcd (Tubulin-binding cofactor D)
- wor (worniu)
- Dhc64C (Dynein heavy chain 64C)
- clu (clueless)
- Apc (APC-like)
- Lis-1 (Lissencephaly-1)
- esg (escargot)
- eas (easily shocked)
- Gbeta13F (G protein beta subunit 13F)
- pins (partner of inscuteable)
- Ggamma1 (G protein gamma subunit 1)
- Pfdn2 (Prefoldin 2)
- Kah (Kahuli)
- scrt (scratch)
- cnn (centrosomin)
- Mcm3 (Minichromosome maintenance 3)
- Cdk1 (Cyclin-dependent kinase 1)
- pros (prospero)
- CG43324 (uncharacterized protein)
- pon (partner of numb)
- aPKC (atypical protein kinase C)
- mts (microtubule star)
